# neuron physiology variant

Organism: Caenorhabditis elegans
Source: WormEnrichr library Phenotype GeneRIF Predicted zscore
Set type: genes predicted for the term from their co-expression with genes already linked to it

Genes (200):
abts-3, acy-1, acy-2, aex-3, apt-9, arcp-1, avr-14, bam-2, bug-1, C26D10.6, C29H12.6, cab-1, cah-2, cal-4, cca-1, ccb-1, cdka-1, cest-19, cfi-1, cha-1, che-12, che-3, che-7, ckr-2, cla-1,
clh-2, clip-1, cmk-1, cpna-5, degt-1, dgk-1, dgk-5, DH11.5, dlk-1, dmsr-1, dmsr-8, dop-2, dop-5, dyc-1, dyn-1, egl-19, egl-2, egl-8, exc-7, exp-2, F10E7.9, F21D12.3, F28E10.1, F32B5.7, F54E4.3,
F54G2.1, F57C7.4, feh-1, fmil-1, frm-3, frm-8, gar-2, gbb-1, gbb-2, gcy-8, gfrl-1, glc-3, glr-5, gpa-7, gpr-158, gsa-1, H01G02.3, H10E21.5, H11E01.3, hif-1, ida-1, ilcr-1, inx-1, jip-1, jnk-1,
jph-1, K02F2.5, K05F1.6, K09E4.4, K09F5.6, kcc-2, kcnl-1, kcnl-3, kin-1, kin-2, kin-29, klp-4, lad-2, lec-3, lev-10, lfi-1, lgc-39, lge-1, lim-9, lin-14, lin-2, lron-14, lron-5, madd-4, mapk-15,
marc-5, max-1, mec-1, mec-18, mec-9, mfsd-6, mig-39, mpz-1, nca-2, ncx-4, nep-11, nep-21, nep-26, nhr-1, nlr-1, npr-2, nrx-1, pde-1, pde-4, pdfr-1, pghm-1, pitp-1, plc-1, plx-2, ptl-1,
ptp-1, ptp-3, qui-1, rbf-1, rga-6, rgs-6, rhgf-1, rig-3, rpm-1, rpy-1, scd-2, seb-3, shk-1, shl-1, sipa-1, slo-1, slo-2, snt-4, sol-1, sto-2, syd-1, syg-1, T06G6.3, T12A7.2, T13H5.1,
T23F2.2, T28D6.4, T28D6.5, tag-180, tax-6, tbc-16, tmc-1, tmem-132, tom-1, tpa-1, trk-1, twk-17, twk-43, tyra-3, ubc-17, unc-1, unc-10, unc-103, unc-104, unc-13, unc-14, unc-16, unc-18, unc-2, unc-25,
unc-36, unc-41, unc-43, unc-44, unc-53, unc-58, unc-68, unc-7, unc-70, unc-73, unc-77, unc-79, unc-80, unc-9, W03G11.4, W05H12.1, Y106G6G.2, Y54G2A.26, Y64G10A.7, Y73F8A.5, ZC581.9, zfh-2, ZK265.7, ZK287.1, zoo-1
